# growth retardation-mild developmental delay-chronic hepatitis syndrome

Organism: Homo sapiens
Source: GenCC gene-disease validity submissions

Genes (1):
- SH2B3 (SH2B adaptor protein 3): supportive (autosomal recessive, Orphanet) PMID:23908464

Identifier: MONDO:0018317
